Organism: Homo sapiens
Source: DisGeNET, all sources
Class: Disease or Syndrome

Score below 0.1, mostly text-mined (10):
AGER, ALPL, CPA3, DNASE1L3, IL1B, CXCR2, MOK, KAT2B, CPA4, FLCN

Disease: Paucigranulocytic asthma
UMLS: C2363819
